# nucleus localization (GO:0051647)

Organism: Caenorhabditis elegans
Source: WormEnrichr library GO Biological Process GeneRIF Predicted zscore
Set type: genes predicted for the term from their co-expression with genes already linked to it

Genes (200):
adr-1, alg-2, amx-1, ani-1, aph-1, apr-1, asd-1, attf-2, baz-2, bet-2, bltp-2, brc-1, brf-1, C01G6.3, C41D11.3, C49F5.6, C50B6.3, C50F2.2, cam-1, capg-1, capg-2, cbp-1, ccep-97, ccr-4, cdc-25.2,
cdk-1, cdl-1, ced-4, ced-9, cfim-2, cfp-1, chdp-1, cht-1, citk-1, citk-2, coh-1, ctf-4, cya-1, cyb-1, cyk-4, dcap-2, ddx-17, div-1, dnj-5, dnsn-1, dpff-1, dpl-1, dpy-21, dpy-28, drsh-1,
dscc-1, dsh-2, dut-1, efl-1, emb-5, ergo-1, F10E9.3, F12F6.1, F16B12.6, F28H6.4, F40F8.11, F54D5.5, F59E12.1, fcd-2, fzy-1, gei-6, gfl-1, gldr-2, gon-4, hcp-6, hda-1, hel-1, him-1, hlh-2, hmp-2,
hrpf-2, hsr-9, hst-6, htz-1, icp-1, inx-3, isw-1, jhdm-1, jmjd-2, kle-2, lag-1, let-418, let-49, let-526, lex-1, lin-35, lin-53, lin-54, lin-65, lsd-1, lsy-12, mbk-2, mbtr-1, mcd-1, mcm-10,
mcm-2, mcm-3, mcm-4, mcm-7, meg-2, meg-4, mep-1, mes-4, mig-14, mig-5, mis-12, mrg-1, mtm-3, mys-1, nasp-2, ndc-80, nfi-1, noca-1, npp-10, npp-3, npp-8, orc-4, panl-2, panl-3, patr-1,
pbrm-1, pcaf-1, pcmd-1, pcn-1, phf-10, pig-1, plk-1, pola-1, pole-1, pqe-1, pqn-59, pqn-65, pri-1, prp-8, R09F10.3, rbbp-5, rbr-2, rfc-3, rgr-1, rif-1.1, rnr-1, rsa-2, scc-1, scc-3, sdc-1,
set-2, set-21, sftb-1, sin-3, smc-3, smc-4, smk-1, snrp-200, spat-3, spr-5, spt-16, srgp-1, sumv-1, sup-17, sur-2, swan-1, swsn-2.2, swsn-4, swsn-6, swsn-7, swsn-9, T07F8.4, T09B9.1, T20F7.1, tam-1,
tba-1, tim-1, tlk-1, top-2, trcs-2, tres-1, tsp-12, ubq-1, ubr-5, ulp-2, unc-40, unc-59, unc-71, W05H9.2, wapl-1, wdr-5.1, wnk-1, xpo-1, Y24F12A.1, Y42H9AR.4, Y77E11A.7, zen-4, ZK1053.4, ztf-18, ztf-8
